Organism: Drosophila melanogaster
Source: TransmiR v3, ChIP-seq

Level 1: binding at a predicted promoter (204):
dme-mir-303, dme-mir-932, dme-mir-2535b, dme-mir-4967, dme-mir-983-1, dme-mir-1017, dme-mir-4975, dme-mir-9370, dme-mir-4939, dme-mir-3644, dme-mir-979, dme-mir-100, dme-mir-4948, dme-mir-7, dme-mir-4952, dme-mir-4968, dme-mir-929, dme-mir-6-2, dme-mir-288, dme-mir-4965, dme-mir-iab-4, dme-mir-2491, dme-mir-986, dme-mir-375, dme-mir-1013,
dme-mir-1005, dme-mir-4944, dme-mir-9372, dme-mir-289, dme-mir-307a, dme-mir-1001, dme-mir-4969, dme-mir-286, dme-mir-966, dme-mir-4958, dme-mir-4918, dme-mir-968, dme-mir-993, dme-mir-4943, dme-mir-1004, dme-mir-4964, dme-mir-281-1, dme-mir-956, dme-mir-2495, dme-mir-2c, dme-mir-9b, dme-mir-9a, dme-mir-283, dme-mir-284, dme-mir-280,
dme-mir-3, dme-mir-277, dme-mir-8, dme-mir-4959, dme-mir-983-2, dme-mir-10404, dme-mir-2281, dme-mir-927, dme-mir-9388, dme-mir-2a-1, dme-mir-4955, dme-mir-4971, dme-mir-957, dme-mir-978, dme-mir-9369, dme-mir-9376, dme-mir-9385, dme-mir-275, dme-mir-9383, dme-mir-1010, dme-mir-4984, dme-mir-973, dme-mir-999, dme-mir-92b, dme-mir-4960,
dme-mir-4966, dme-mir-12, dme-mir-4951, dme-mir-14, dme-mir-4979, dme-mir-4914, dme-mir-982, dme-mir-1003, dme-mir-4977, dme-mir-2282, dme-mir-2b-1, dme-mir-2496, dme-mir-987, dme-mir-975, dme-mir-2a-2, dme-mir-4973, dme-mir-4985, dme-mir-4970, dme-mir-4915, dme-mir-4954, dme-mir-4947, dme-mir-317, dme-mir-4981, dme-mir-92a, dme-mir-31a,
dme-mir-977, dme-mir-34, dme-mir-4956, dme-mir-13b-1, dme-mir-11182, dme-mir-184, dme-mir-282, dme-mir-2500, dme-mir-33, dme-mir-305, dme-mir-997, dme-mir-11, dme-mir-2501, dme-mir-2492, dme-mir-4957, dme-mir-4949, dme-mir-955, dme-mir-190, dme-mir-281-2, dme-mir-3645, dme-mir-2b-2, dme-mir-iab-8, dme-mir-279, dme-mir-6-1, dme-mir-996,
dme-mir-4945, dme-mir-6-3, dme-mir-1007, dme-mir-318, dme-mir-9378, dme-mir-4962, dme-mir-3642, dme-mir-10, dme-mir-4982, dme-mir-994, dme-mir-210, dme-mir-4910, dme-mir-2489, dme-mir-971, dme-mir-9377, dme-mir-1002, dme-mir-2499, dme-mir-2490, dme-mir-4911, dme-mir-984, dme-mir-278, dme-mir-3643, dme-mir-125, dme-mir-2279, dme-mir-276b,
dme-mir-1015, dme-mir-9373, dme-mir-1008, dme-mir-315, dme-mir-4, dme-mir-4946, dme-mir-995, dme-mir-9374, dme-mir-9379, dme-mir-1, dme-mir-1016, dme-mir-4953, dme-mir-309, dme-mir-967, dme-mir-306, dme-mir-976, dme-let-7, dme-mir-4978, dme-mir-1009, dme-mir-13a, dme-mir-4980, dme-mir-9381, dme-mir-308, dme-mir-9382, dme-mir-4976,
dme-mir-970, dme-mir-969, dme-mir-263a, dme-mir-9384, dme-mir-972, dme-mir-304, dme-mir-31b, dme-mir-9371, dme-mir-2493, dme-mir-5, dme-mir-4919, dme-mir-79, dme-mir-1012, dme-mir-276a, dme-mir-9c, dme-mir-87, dme-mir-988, dme-mir-974, dme-mir-965, dme-mir-4961, dme-mir-998, dme-mir-4972, dme-mir-3641, dme-mir-4916, dme-mir-4986,
dme-mir-4940, dme-mir-4963, dme-mir-4917, dme-mir-4941

Transcription factor: rhi (rhino)
